Corticosteroid-binding globulin (SERPINA6)
Therapeutic Target Database, successful target

Gene: SERPINA6
Synonyms: Transcortin; SERPINA6; CBG
Class: Serpin protein
Function: Major transport protein for glucocorticoids and progestins in the blood of almost all vertebrate species.

Drugs by highest clinical status
Approved: Paramethasone (binder); Alclometasone (binder); Ciclesonide (binder)
Phase 2: I-vation (modulator)
